# GATA3 SHSY5Y HG19

Organism: Homo sapiens
Source: ChEA3, ENCODE ChIP-seq library
Content: genes bound by the factor in one ENCODE ChIP-seq experiment

Putative targets (1809):
AP3S2, MPPE1, H1-2, XRCC5, CCDC30, CLDN5, CRYBG1, MYO18B, NEK1, ASPM, ARL13B, SNORD114-2, MIR181C, EXD2, ATG4C, PLEKHB2, MIR4443, RBM45, GLYATL2, THAP1, MIR1322, ZNF655, ZNF445, STK39, CCDC39,
BOD1, QPRT, RIIAD1, ST7-OT3, ZNF670, NDFIP1, MRPL9, ARHGEF11, IQUB, CDC26, TUBE1, DEFB110, PSAP, SCARNA4, TCERG1L, VSNL1, SNRNP40, ZNF419, GGT7, SCFD2, FAM20B, CREB3L2, GEM, MAP2K4, ZFPM1,
MIR3115, OMD, PABPN1, DLGAP1-AS1, ARF4, SNORA24, WDR47, MIR3153, UGT2A2, UBXN8, DTD1, MIR554, DYNLRB1, NFKBIL1, MIR4718, SLC18A1, DOP1B, RO60, MARCHF7, ZNF24, PDE5A, RSRC1, GNAQ, RHOA, CLDN20,
APAF1, CACYBP, FXYD2, ZNF333, ZNF143, EEF1A2, GSTA4, SOAT1, TFAP2B, NDUFC2, TOR1AIP1, RIC3, SCGN, PPAN-P2RY11, NEDD4, TP53TG1, BORCS8, NAA38, BOP1, FLAD1, ANKS1B, NCAPG, BAG3, ST7-OT4, THAP12,
LRTOMT, CRY2, SNORD44, ATP2C1, OSCAR, PRPSAP2, GNB1L, SEMA3A, CYP27B1, CIT, PRPF38A, THAP9, CHRNB4, PLAU, MIR5047, ANTXR2, MKRN2, TGOLN2, SMAD5-AS1, MIR1539, MIR4289, SEC14L4, QDPR, DVL3, MYO1E,
RPL15, FEV, KLHDC2, COLEC12, TSEN15, PARP16, POLE3, MIR367, LCP1, FZR1, ZMYND11, PIGC, RPA3, LRRC58, NAF1, TAF11, PDCD7, MIR4271, CRADD, TARS2, AP2S1, ADSS2, SCRN2, AP2B1, LETM2,
PPP2R3C, ZNF92, CCNI, PROCR, ZSWIM1, SNAP23, ZNF397, ZDHHC6, PHOSPHO2, ZNF536, TFB2M, EYA1, MRPL46, GHITM, ZPBP, RUFY1, MFF, MIR4523, GRID2, DPM3, CIB1, TRAPPC2B, FAM124B, FMO5, MYT1,
TIMM17B, ZYG11A, ZNF100, BSG, RAB9A, HDAC8, RPN2, SGCD, MMADHC, PKP2, ZC3HC1, REPS1, CPS1-IT1, UBR4, SLC60A2, ZFP37, ZSWIM4, RIGI, ZNF587, BLMH, CHAF1A, CD2AP, FGF3, SCG5, BCL2L13,
PCDHGA4, PTENP1, KRCC1, PQBP1, CHCHD5, RGS4, NIPAL2, RECQL, EFCAB7, UPF3B, B3GNT8, TIMM10, LRTM3, TSG101, ZSCAN20, WDR35, PDZK1, MIR639, DEFB136, SNX5, LYZL2, WDR75, SPTBN5, LNPK, CYP51A1,
TMEM106B, PARP1, TACO1, RPS6KA2, LRBA, MIR4276, RPTOR, DNAJC13, PEX11G, ZBED6, GSTP1, CERKL, FGFR2, ANKRD44, GNAI1, LCNL1, ZFYVE9, CKLF-CMTM1, C1QB, COMMD1, TWF1, MIR663A, ASB14, TXNIP, DHX35,
ALX1, FFAR2, ST8SIA3, ATP6V0E1, RPS12, PRPF18, NME1-NME2, KIF3A, SNORD45C, BCL2L1, SH3BGRL, IFIT5, IMPG2, PRRC1, PIN4, TNFAIP8, GCLM, NDUFB5, GNGT1, TSLIG1, TMX4, MIR4650-1, CLDN12, MTFR1, VPS37A,
ZNF770, MIR1305, HYOU1, SEC24A, BRAP, RBBP4, PTPRB, TRAF4, TMEM18, EXO1, SAE1, CDKN2B, SLC25A32, SMG7, LMNTD1, DACT1, MIR4490, EPS8, DNAJB12, ALG11, MRPL27, CCDC15, RAD18, MIR1245B, JARID2,
ABI1, ALAS1, ZMAT4, ZNF765, HIGD2B, ARHGEF6, SNORD81, THRAP3, RNF152, EBP, LINC00326, GSPT2, LIX1, MRGPRE, MXRA7, MIR19B1, PIKFYVE, LIPA, SNORD113-4, ZNF736, POLR2G, PLD5, LARP1, SMC3, PPIL3,
NIF3L1, KRT24, TSLIG3B, PLAAT1, MMAA, HECW2, DCAF16, EID2, COMMD3-BMI1, SNORD47, PACRG, RERE, ZNF43, GFRA3, MAP7, RAD51C, ITSN1, ADIPOR1, RCBTB1, XRN1, MIR3660, SNORD45A, MIRLET7A1, RUNDC3B, CDC73,
RAPGEF2, RTCA, TMEM100, CUBN, PSMD12, DIABLO, CERS4, PBX1, SGPL1, PPP1R3B, PCYOX1, MCM3AP, FILIP1L, NADSYN1, SCN9A, SNX3, ZCWPW2, UNC13D, MIR495, TENT5C, SDCBP, SYF2, SLC37A3, EIF2S3, PI4K2B,
ARL6, EXD1, SCAF11, JTB, MIR4678, HGD, RHOBTB1, IER5, CD69, ZNF485, GLRX, RMI2, EFCAB10, RSPH3, PNMT, ELMOD2, PCBP2, CALD1, DNM3OS, H2BC8, CHGB, COMMD4, NEU3, ZNF568, NCOA3,
HHLA2, TANC2, SF3B3, ICA1, PCDH17, SYCP2L, RNPEP, GNG11, SERPINI2, CCR2, MOB3B, NMU, MIR17, KCTD16, BRMS1L, LATS1, DPH5, SNAI2, LY86-AS1, KLHL2, MRPL34, RPL23AP32, MED14, MIRLET7C, DCP1B,
PSMB6, TMED4, MTMR2, TATDN3, ARL13A, RNF115, ZNF641, MAP3K4, CCDC82, YIPF4, CBS, LRRC70, TIPRL, NVL, POGK, NDST3, ARMC3, YTHDF2, ABI2, PEAR1, MIR1245A, UBALD2, ITK, PON2, GPR85,
RTN3, POLR3B, DUSP23, MLLT10P1, ARHGDIB, RAG2, NBN, SNORA13, TNFSF18, LINC00652, CAMK4, LCMT2, EPOR, HMGB4, EN1, RPRD2, MCUR1, HSD17B11, ILF2, DBT, MIR4720, TRIP4, SIRT2, GASK1B, CMPK2,
FRZB, MIR548AL, BRD4, CR2, OPA3, NOL11, DLD, JAKMIP2, FLVCR1, MRPL30, ANP32E, EFNA4, ALDH4A1, MB21D2, SLC35F2, ZNF526, PRC1, MIR302D, FAM234A, ZNF222, MIR32, COG6, ZNF737, UBE4A, ZNF230,
MRAS, CSPG5, ACAD11, SHROOM3, ALDH3A2, KLHL12, NUAK1, PIF1, MIR577, SKA1, HES5, TNP1, LRRC18, TSHZ2, MVB12A, SNORD97, LRRN3, SYT11, STK40, PXYLP1, LINC-PINT, ZNF615, KRAS, PLEKHA6, NOP16,
AP2A2, FDFT1, BPNT1, ATXN7L3B, PRPF4, HHAT, RPH3A, SYTL2, ACOT13, POLM, CHD9, ELP2, SNORD79, MAK16, ARMC8, SLC25A40, SLC25A36, CTNNBL1, CHD2, H2AC15, EAPP, GSS, SLC30A4, AGBL5, CEBPZ,
AASDH, ANKRD34A, VWA5A, ELOVL5, MAS1, PLA2G12B, RGS13, DSTNP2, LIX1L, PIGB, TRPM7, RBMS3, FANCI, CTSS, SLC35E3, OAZ2, NAPEPLD, PRKAB1, SYT15, SDHAF3, ATPSCKMT, LPAR5, THEM4, HSD17B4, GARNL3,
EFCAB14, ZNF271P, UNC5B, MIR4705, SIPA1L3, MIR9-1, ARMCX4, MIR2116, TCAM1P, COQ5, LHFPL7, VPS33B, POLK, ZNF341, GALC, NDUFB4, SNORD111B, ZC3H15, MCM10, TADA1, DCBLD2, CRYBB1, FOXN2, EGLN2, LUM,
MAP2, PRKN, NDUFB6, TGFB2, BSN-DT, MC4R, PPP1R36, HAUS6, LMO3, OGDHL, ZNF708, MAP2K6, STMN4, MPP4, WASHC4, XKR7, HIF1AN, HINT1, HSD3B1, FFAR3, SNORD114-22, RNF145, TIA1, BLM, SIAH3,
STAT1, ACTR8, ALG1, MIR2113, NECAP1, TP53BP1, ACVR1B, KIAA1210, HEXD, NRM, ARL4A, ANKS4B, CASP4, SNRNP48, HIF1A-AS2, CLU, VAPA, CCDC51, DAB2IP, TRMT11, CSF3R, GTF2A2, TTC19, USF1, VAMP4,
HUS1, UBC, MEIG1, IQCF6, ZC3H12D, METTL14, MBTPS1, UBL5, LRRK2, SNORD76, ING3, RFX5, XRCC2, NBPF10, ANKRD34C, CLDN22, ADCK1, ELAVL2, GDE1, MIR4308, TMEM179, CCDC13, COQ3, MIR3926-2, RBP3,
STK38L, ALDH6A1, ENO1-AS1, MRPS33, TBX3, MSTO2P, DTL, CHN1, RAMAC, TNNT2, NXPE2, SESN3, EWSAT1, CAPRIN2, PTGFR, CSGALNACT1, HSD17B12, PTTG1, CERT1, FIS1, MIRLET7BHG, TRIT1, MIR4258, POLR3GL, KRTAP22-2,
H4C4, SLC35B4, MIR18A, C4BPB, CUL1, SNORD113-9, HEATR6, MORN2, SNX6, BBS9, SNHG8, ZNHIT3, POLR3F, FER1L6-AS1, MPZL3, RBM7, HPS6, CRTAC1, WRAP53, SPATS1, KPNA2, CERS3, HPS4, CDC5L, LYL1,
DBF4B, RUFY3, NME1, CYYR1, ATP6V1A, CEP97, SGCG, TIMM8B, SNORD114-21, AKT3, GABPB1, RNU11, ZNF195, NR3C1, TCOF1, GEMIN8P4, MIRLET7F1, AKIRIN2, SNORD72, SLC35G2, HSF2, PIGM, ZBED5, TOM1, GEMIN6,
THADA, SHC4, PSEN2, DSTN, SYNPO, MIR548W, CPE, UIMC1, LRRC2, CDC42BPA, ZFP90, RAD51AP1, LIPE, GOPC, HASPIN, KIF14, DGAT1, AKAP7, PLA2G4F, HDAC7, GMCL2, PPP1R15A, ACAD8, ALKBH8, SNHG11,
DHX30, PRPF38B, MIR181D, PPP5C, TRIM37, CCT3, DKK4, LCA5, TNFRSF19, IQCH, CRYZL1, METTL3, SLC35H1, DHX57, KDM8, ST7-AS1, LYRM2, LYVE1, GRWD1, CYB5R1, SNRPD2, DNAH8, UCK2, ZNF253, SACM1L,
MIR99AHG, PSMC1, BRIP1, MED13L, VAC14, BIRC3, CTXN3, TTC13, PRDX6, MYORG, MIR4466, DHRS7B, ETFA, TTC8, MYT1L, ENO1, TRMT10C, AKAP5, PRORP, RPS14, KNL1, UBE2G2, MTHFS, H3C6, ACOT11,
HEMK2, STON2, STRADA, MIR155, CALM2, RPL18, CNTN1, SNORA21, RMDN2, NEMF, ZNF326, LINC00314, NHLH2, OR2G2, NUP210L, MIR4322, MIR3609, MIR92A1, POPDC2, SNORA52, COX16, NTMT2, ARFGAP2, SNORD1C, SEC24D,
CRIP1, GOLT1B, ZC2HC1A, MAN2A1, ZNF234, MAP3K12, EGLN3, GAS2, PALS1, DCAF15, NDRG1, TMEM186, GUF1, ORC1, TXNRD3, RBP1, CLGN, CDC123, SYNPO2, DMAC2, TMEM33, MT2A, SNORD16, SNIP1, SHC1,
AKAP1, TTC39B, PLCD4, BUB3, LETMD1, CFAP263, PPP1R9A, CYP2S1, AMOTL1, ELF1, MIR1278, BRCA1, MIR128-2, RASSF10, ROCK1P1, RAB11A, ZNF669, N4BP2L2-IT2, ST3GAL6, XKRX, CFTR, SVOPL, DNAJA1, MIR302C, PKN3,
DSEL, GPR107, HTR3B, MSH4, ZNF81, LARP4, TNKS, ASZ1, ZNF141, MBNL2, RABEPK, RBM27, RRBP1, PIGF, KDM5B, TAX1BP1, LGR5, KPNA1, ZC3H12C, GPC5, DNMT3B, DPH6, CPEB4, PRSS30P, SCGB2B3P,
CPT2, CPOX, CFL2, PUM2, EEA1, SPATA12, XBP1, BTG2, RIT2, ANKRD40, B2M, MIR3941, ETS1, MIR4278, ALPK1, NDUFC2-KCTD14, SEC24C, SALL4, FAM168A, ARMC9, TM2D1, CLDN25, PLPP5, MARK2, SOX5,
CENPO, EYS, LGSN, MIR548F3, TAS2R13, COQ10B, PTPRG, NPHP1, MIR3126, RNF111, FAM151B, CDC27, COMMD3, SLU7, GLIPR1L2, ZNF93, SEMA3E, GNA12, SPAST, EBNA1BP2, MIR4657, AMBRA1, TNPO2, CAMSAP2, ZCCHC17,
MRPL1, ITCH, MIR611, ZBTB6, CDC42SE2, CYRIB, ALDH16A1, MOB4, NSMAF, SS18, NUDCD1, BCO2, HEATR4, ACVR2A, SMARCA5, HMCN1, POLQ, PRMT5, TSPAN2, CLIP4, MSANTD4, SEMA6A, MITD1, PABIR3, NFKB1,
EVI2A, BUD13, TMEM14B, RPA2, ASNSD1, PTCHD3, CALR, IVNS1ABP, PSPC1, MDH1, MCUB, SPIN4, GNPTAB, FAM43A, RPS27, MIR548A2, ACAD9, METTL13, MIR1298, SRP72, PROX1, SNORD50A, PI15, RPL10A, PRKD3,
TSPYL4, ANKS1A, CYB5D1, H4C13, CEP55, SPRY4, XPA, RPS13, UBQLN2, OR2B2, NUP107, ZNF670-ZNF695, SPHK2, CEP290, SNORD87, LINC00158, KCNK2, ZNF563, CHD1L, BNIP2, MIR558, POLA2, SCFD1, UBE3C, ZNF442,
CMKLR2, ZSCAN16, SCPEP1, FBLIM1, BDH2, EIF3F, EEF2, ARG2, SIN3B, GABPB1-IT1, INTS7, MIR4677, MIR4272, ME2, ADGRL2, COG4, SDHD, TSSK4, LRRIQ4, PPP2R1A, TMEM237, FAM78B, ZNF322, KIAA0319, NAA50,
TMTC3, ACADS, RAB9B, PIK3C2A, TEX9, ARL6IP5, FAM184A, PRCC, EIF5A, APPBP2, EBLN3P, IKZF5, SUN3, NT5E, ATP5IF1, SNX24, PPP1R3C, AOAH, UMPS, ANKRD45, MYCBP, DOK1, DDX41, AFTPH, PPIC,
SEZ6, HOGA1, QPCTL, QPCT, CSRNP3, SCAF1, LIN54, CCDC141, MRS2, NKIRAS1, B4GALT5, BSN, RAB20, DDX60L, HSPA13, EXOC4, H2AC2P, NCAPH, ARCN1, MIR3152, PIPOX, HPGD, ZBTB41, ABCB7, KLF14,
SLC25A3, KIF20B, PRTG, RANBP2, MAP9, COXFA4L2, SCARNA6, SPINK14, AKNAD1, YIPF5, PPAN, MIR1207, KLHL3, EME1, MIR4796, SNORD114-10, OR5M9, HSF1, HAO1, RFXANK, OBI1, MNMIP1, DMAC2L, CCDC71L, MRPS5,
SRBD1, UQCRB, TOMM34, ECPAS, ZNF225, RTKN2, CHIC2, CLDND1, FANK1, PEX26, FAM32A, DBR1, H2BC5, ITGB3BP, AKR1D1, IL6ST, GRAMD1B, KCNK3, MIR4650-2, PLEKHA8, CPA3, CALU, BBS4, KCNH8, SNORD78,
ZCCHC8, SMC6, MAT2B, ERO1A, AIMP1, ADM, CRYGC, MIR302B, HYAL4, FMN1, AATF, SYMPK, HYCC1, MIR4715, PMFBP1, CHST11, CKLF, MORC2, ZG16B, TTC17, ZC3H8, MAPK10, SPAG6, TECR, YOD1,
DR1, SYT14, RPS24, SCNN1A, CEP85L, GPR88, PRKACB, CBLL1, EIF4H, OS9, PTMS, SNORD113-1, PDZRN3, ARV1, NDUFA5, IDI2, CCNB1IP1, PEX2, OTUD6B, FBXO10, MIAT, LRRC59, MFAP4, OR6M1, RBM15,
CNTN6, TMEM161A, OPRD1, TSPAN18, MIR4797, DEFB132, SLC41A3, FCAMR, SH2D4B, XTBD1, PCF11, RPS27A, SNX25, GPRC5A, CFAP57, DCTN6, SETDB2, SNORD74, MYLK4, RBM39, TASOR2, FAM149A, SYNPR, CEP192, E2F2,
MIR3654, LMAN1, PSMD3, ZNF684, MIR181B1, VIP, PGAP1, SLC35F3, SYT1, ASTN1, PDCL3, NCOA7, MTMR10, MAPDA, THG1L, PEX7, CNTLN, SNX16, MTARC2, MYOM3, RBM8A, RADIL, TEAD4, SNRPE, MIR591,
CCDC57, MIR4300, SPARC, SAP18, MARCKS, YLPM1, ASCL3, TMEM51, GPSM2, BTN3A3, AVIL, TP53BP2, ABLIM2, CKS1B, ZNF235, FITM1, M6PR, NSUN3, DHX34, EXOC1, TRIM59, FAM91A1, ANKIB1, ECHDC1, ASAP1-IT1,
ZSWIM5, TXNDC15, ZNF880, GALNT11, MYH7B, CALB1, DERA, SP6, CLPB, ZNF582, NUDT5, SGTA, OSBPL9, NUCB2, PCTP, ETV6, OR6C4, SMNDC1, AAGAB, HMG20B, GOSR1, RAB35, GDAP1L1, CPB1, RRH,
NCAPD2, RPL13P5, CCNL1, DHFR2, ABLIM1, FBXO8, SAMSN1, NTNG2, SMG7-AS1, NXPE3, KMT5C, MCCC1, HNRNPU, ZNF181, MTNR1A, GPRIN3, OR6P1, GLIPR1L1, MIR873, FYN, FSBP, SNX13, LBR, SLC36A1, MIR2277,
RBM18, BCAT1, EIF2S2, SVEP1, AFG2B, FEN1, SLC2A12, P4HA1, SMAD5, CPA1, VTI1A, MIR4637, KCNG4, MSMO1, ATRX, TBCE, CAB39L, DMTF1, VCF2, UTP25, OIP5-AS1, PAK6, JRKL, TERC, PCDH9,
ACAD10, PSMC4, TRIM69, PHF6, ATF6, ZNF292, CRBN, RAB29, SNAPC3, P2RX7, CPSF7, PFDN1, LINC00486, KCTD3, GNAT3, LYN, RASA1, TUT1, SLC12A3, KMO, GNG3, PALM3, RANBP9, WDR20, FHL2,
FRMD4A, ZSWIM3, EXOSC2, GDF9, PWP1, CAPN6, ZNF551, MRPS11, FYTTD1, SLITRK6, TFAMP1, SPATA42, SYT5, CLVS1, POLR3C, NBPF1, MIR4794, SPRY1, CCNJL, MKRN1, SSBP1, MAB21L1, IL22, CBL, RPL4,
DZANK1, POLR3E, SNUPN, C7, INO80, MRPL24, LRRC43, PLK3, LRIF1, TOGARAM1, CLOCK, MIR1279, ZCCHC10, TLR7, LYPLAL1, NMNAT2, BIVM-ERCC5, DNAJA2, RIC8B, NEO1, IFNA8, LRGUK, ALOXE3, SNORD73A, PAK1IP1,
CRIPT, NR2C2, HACL2, SNORA9, KLF3-AS1, MROH2B, SNORD114-11, TNPO1, FAM120AOS, INHBA, RPGRIP1L, DHCR24, TOPORS, AHSA1, EXOG, SCYL3, MIR20A, SPCS3, SPINK4, ORAI3, GEMIN8, AGO2, LINC00339, HMGN3, UNC80,
CDK4, OR6N2, ANGPT2, RNF112, CHD1, VEPH1, SLC4A7, ASIC4, CDKL1, MAP10, CCNH, GLRB, MIR4273, DYNC2H1, SNORD103C, GALNT2, HPD, LMO1, MIR302A, GNB4, NHLRC4, SEM1, AQP10, PPP1R2, PKD2L2,
RPLP1, LINC01235, PPP4R2, SREK1IP1, SHD, G6PC3, NBR2, MIR4666A, HMGN5, CREB3L3, HSP90AA1, NFATC2IP, MIR1284, NIPSNAP3B, ATE1, TSHZ3, B3GALT2, ZSCAN30, SPTSSB, GRK6, ADAR, IP6K2, SCHIP1, IGBP1, TMEM161B,
CD200R1L, ZC3H13, GADD45G, IL9, ECSIT, RHOG, DLC1, LINC00327, FRY, BTF3, MIR4263, TMEM105, SIM1, FAR2, RBM28, KDM1A, GRB14, DHRS7, NAA15, HTR2B, FAM161A, FTO, SND1, RNF7, INO80D,
SRD5A3, OCA2, CNTNAP4, ASXL2, NEK10, DNAJC18, ZNF826P, TNS1, SNORD126, ITSN2, LRIG2, GON4L, TBC1D20, RPGR, MRPL47, SNORD80, SEPTIN12, YPEL5, BAZ2B, NDUFV3, TMEM233, VCF1, GZF1, FRA10AC1, FNBP1L,
MIR548AD, BICRAL, TMA7, MAN1B1, HIVEP3, SCN2A, MIR1236, HNRNPKP3, TBC1D21, FAABTP, NAT10, ACTR1A, TRPC7, BRI3BP, BORCS8-MEF2B, SLC39A6, CCDC25, PLIN5, SLC45A4, MTERF1, UBE2V1, RBBP5, RNF182, KLC2, NSL1,
PRR18, PTGR2, TM9SF3, COX7C, GNRH1, DENND11, TRAPPC3L, ATP6V1G2, FOXN3, PZP2P, IFT122, RGS20, TEX10, ATG7, EZH1, MIR490, SNORD101, DCTN1, USP22, TBC1D5, VCPKMT, UNC79, COL6A1, FLVCR1-DT, ECM2,
MIR214, MYNN, MTERF2, ASNS, P3H1, CEP295, A4GNT, SCLT1, VPS13C, DENND5B, RAD54B, ATF3, SENP5, AGR2, GBP2, ISG20L2, COX5A, TDP2, ZEB1-AS1, KLHL28, GARS1, RPS4X, MAP1B, NOLC1, LRRTM2,
CUX1, TTPAL, SNORD50B, DUSP12, CEP44, SNRPF, AVL9, NUMA1, SLC25A12, ZNF547, KLHL31, ABHD10, LIPN, SHOX2, PIK3IP1, IGFBP3, SPARCL1, CHML, PHACTR1, SOX2-OT, RAB18, ALG14, HMMR, EIF4ENIF1, ARHGEF3,
SNX15, ZBTB20, LRRC52, THSD7A, JPX, KRTAP5-2, TARBP2, EFNA3, ZNF221, BAZ1A, MIR3935, MED12, WDPCP, NTM, LGI1, OR13C4, AASS, FZD2, SNORD75, METTL25B, PIAS1, CCT5, ZNF223, PKIA, MET,
ZNF823, KLHDC10, HABP2, SNORD77, MIR4703, NUDCD2, GEN1, H2AZ2, ZMIZ2, FUZ, RUNX1T1, BRWD3, RSL24D1, CASK, NAALAD2, SNPH, PPP1R12B, GRPR, PSMA3, TTLL5, SNORD19B, PSMD9, CNOT7, F13B, TMEM177,
ELOVL4, ABCD2, KLRD1, FAM117B, PHTF2, PARK7, MIR3120, CROT, ZNF444, MIR19A, KCNJ8, ZNF566, FGF14, ANGPTL5, EVX2, MBNL3, METAP2, PRPF3, TOPBP1, MIR181A1, MBD4, MIR3926-1, GGT5, H4C3, TLCD4-RWDD3,
MAML3, ZNF778, NT5DC2, ZNF573, ABCC4, KIF21A, OSGEPL1, FHAD1, PYGO1, EVI5L, ZNF829, YEATS4, SHPRH, PAFAH2, TSPYL5, RHBG, AP1M1, TM9SF4, XAF1, TOM1L1, ACBD5, RNF144B, TLR6, RASSF3, CREG1,
SRRD, KRT10-AS1, IL13RA2, CBLN2, GAN, TMEM86A, MIRLET7I, PEX3, ADAMTS9-AS2, MIR759, ZNF589, MIR4654, MIR543, NSUN6, SNORD18A, ZBTB18, PIH1D1, CTNNA3, HIGD2A, KBTBD12, HDHD2, SNRPG, RABGGTB, MIR125B2, GPN2,
MIR4736, SCARNA3, PTRHD1, SNW1, RNF11, RFESD, BBS10, RBM41, SDHAF2
